# mesothelium

Organism: Mus musculus
Source: Alliance of Genome Resources curated wild-type expression
Aspect: anatomical structure

Genes expressed here (37):
- Adamtsl5 (ADAMTS-like 5): (TS24, immunohistochemistry) PMID:23010571
- Aldh1a2 (aldehyde dehydrogenase family 1, subfamily A2): (TS20, immunohistochemistry) PMID:21138976
- Axin2 (axin 2): (TS21, RNA in situ) PMID:32878924
- Calb2 (calbindin 2): (TS24, immunohistochemistry) PMID:26695618; (TS22, immunohistochemistry) PMID:26695618
- Capn6 (calpain 6): (TS24, RNA in situ) PMID:10559499
- Cdh1 (cadherin 1): (TS18, immunohistochemistry) PMID:18265012
- Cdh3 (cadherin 3): (TS21, immunohistochemistry) PMID:2806125; (TS21, immunohistochemistry) PMID:32878924; 2 more
- Ceacam1 (CEA cell adhesion molecule 1): (TS27, RNA in situ) PMID:2133556; (TS23, immunohistochemistry) PMID:8896983; 1 more
- Ctbp2 (C-terminal binding protein 2): (TS17, knock-in reporter) PMID:12101226
- Dlk1 (delta like non-canonical Notch ligand 1): (TS19, immunohistochemistry) PMID:19527784
- Fgf9 (fibroblast growth factor 9): (TS21, RNA in situ) PMID:12781691; (TS22, RNA in situ) PMID:40022597
- Fras1 (Fraser extracellular matrix complex subunit 1): (TS22, RNA in situ) PMID:17240369
- Frem1 (Fras1 related extracellular matrix protein 1): (TS22, RNA in situ) PMID:17240369
- Hoxa5 (homeobox A5): (TS22, immunohistochemistry) PMID:35557949
- Isl1 (ISL1 transcription factor, LIM/homeodomain): (TS17, immunohistochemistry) PMID:36028102
- Itga3 (integrin alpha 3): (TS22, immunohistochemistry) PMID:8725284
- Krt19 (keratin 19): (TS19, immunohistochemistry) PMID:19527784
- Mfng (MFNG O-fucosylpeptide 3-beta-N-acetylglucosaminyltransferase): (TS26, RNA in situ) PMID:12617809; (TS28, RNA in situ) PMID:12617809
- Mir128-2 (microRNA 128-2): (TS20, RNA in situ) PMID:27471470
- Mir23b (microRNA 23b): (TS20, RNA in situ) PMID:27471470
- Mir24-1 (microRNA 24-1): (TS20, RNA in situ) PMID:27471470
- Mir666 (microRNA 666): (TS20, RNA in situ) PMID:27471470
- Msln (mesothelin): (TS28, immunohistochemistry) PMID:10733593
- Muc16 (mucin 16): (TS19, RNA in situ) PMID:18391535; (TS28, RNA in situ) PMID:18637025; 3 more
- Notch1 (notch 1): (TS28, RNA in situ) PMID:12617809
- Notch2 (notch 2): (TS26, RNA in situ) PMID:12617809
- Osr1 (odd-skipped related transcription factor 1): (TS21, RNA in situ) PMID:16223478
- Podxl (podocalyxin-like): (TS15, immunohistochemistry) PMID:15701716
- Rfng (RFNG O-fucosylpeptide 3-beta-N-acetylglucosaminyltransferase): (TS28, RNA in situ) PMID:12617809; (TS26, RNA in situ) PMID:12617809
- Rspo1 (R-spondin 1): (TS21, RNA in situ) PMID:32878924
- Rspo3 (R-spondin 3): (TS21, RNA in situ) PMID:32878924
- Tbx18 (T-box18): (TS20, knock-in reporter) PMID:24016759; (TS19, RNA in situ) PMID:16223478; 1 more
- Thbd (thrombomodulin): (TS24, immunohistochemistry) PMID:28306049; (TS26, immunohistochemistry) PMID:28306049; 2 more
- Tpbg (trophoblast glycoprotein): (TS21, immunohistochemistry) PMID:15977177
- Vasn (vasorin): (TS20, knock-in reporter) PMID:22426063
- Wnt5b (WNT family member 5B): (TS21, RNA in situ) PMID:32878924
- Wt1 (WT1 transcription factor): (TS18, RNA in situ) PMID:18391535; (TS18, immunohistochemistry) PMID:18265012; 5 more

Further genes annotated to more specific terms (270):
6720475J19Rik, Abr, Ackr4, Adam12, Adamts2, Adgre1, Adm, Agrn, Alcam, Aldh1a1, Angptl1, Angptl2, Apln, Ar, Arid3b, Arl13b, Atoh8, Atp1b1, Bcl6, Bgn, Bicc1, Bmp4, Bmpr1b, Casp3, Ccbe1,
Cd2ap, Cdkn1b, Cdkn1c, Cdon, Cenpu, Chd4, Clcn7, Col13a1, Col14a1, Col15a1, Col1a1, Col1a2, Col2a1, Col3a1, Col5a2, Col6a1, Col6a2, Col6a3, Col6a6, Colec12, Coro1b, Crabp1, Crabp2, Cracd, Ctf1,
Ctnnb1, Cxadr, Cxcl12, Cyp26b1, Dchs1, Dcn, Dhh, Dhrs7, Dlx3, Dmd, Dpp4, Edn1, Efnb2, Egr1, Elf4, Eln, Emilin1, Eng, Ephb6, Epor, Erg, Erp44, Ezh2, Fap, Fbln2,
Fbn1, Fgf10, Fgf17, Fgf8, Flna, Flt4, Fmo2, Fmod, Fn1, Foxc1, Frem2, Frem3, Frmd5, Fzd2, Gal, Gata4, Gata6, Gdf6, Gja1, Glis1, Gpm6a, Grb7, Grn, Gucy1a1, H19,
Hand1, Hand2, Hba-a1, Hba-a2, Hes1, Hexim1, Hgf, Hlx, Hspg2, Icam2, Id1, Igf2, Igfbp5, Itga4, Itga8, Itgb2, Itgb5, Jag1, Kdr, Kit, Kpna1, Krt18, Lhx9, Lmna, Lox,
Lrp1, Lrp2, Lrpap1, Lrrn4, Ltbp1, Lum, Lyve1, Lyz2, Mab21l2, Mef2c, Megf6, Meis1, Meis2, Mest, Mfap4, Mgp, Mir125b-1, Mir125b-2, Mir199a-1, Mir199a-2, Mir503hg, Mki67, Mmp17, Msx1, Msx2,
Myc, Mycn, Myh10, Myh9, Nbl1, Nell2, Nfatc1, Nherf1, Nid1, Nkx2-5, Nnat, Nodal, Npas3, Npr3, Nr2f1, Nr2f2, Or52e19b, Ostf1, Pax6, Pbx1, Pbx3, Pdgfra, Pdgfrb, Pdlim7, Pdpn,
Peg3, Phlda2, Pitpnb, Pitx2, Pkdcc, Plagl1, Plpp3, Plscr2, Plvap, Pmp22, Popdc2, Postn, Ppp1r1a, Prkag2, Prkag3, Prkcd, Prnp, Prox1, Prrx1, Prrx2, Prss50, Pth1r, Ptprk, Pygm, Rapgef5,
Rbp1, Rdh10, Reln, Rgs5, Rnf20, Rxfp2, S100a10, S100a11, S100a6, Scrib, Sct, Sebox, Sema3d, Serpinb2, Serping1, Sfi1, Sfrp2, Sgpl1, Shh, Slc16a2, Slc38a3, Slc38a5, Slc5a6, Slc7a3, Slco5a1,
Slit2, Smad1, Smad5, Smad9, Sned1, Snrk, Sox9, Sparcl1, Srpx2, Srsf3, Stab1, Stac, Stac2, Stmn2, Sulf1, Syne2, Tbx5, Tcf21, Tgfb1, Tgfb2, Tgfb3, Tgfbi, Tgm2, Thbs1, Thbs2,
Timp2, Tll1, Tm4sf5, Tmsb4x, Tnc, Tnxb, Trpv1, Tubg1, Tubg2, Upk1b, Upk3b, Vegfb, Vsnl1, Wnt10a, Wnt11, Wnt2, Wnt2b, Zfp106, Zfp750, Zfpm2

Identifier: EMAPA:32856
Parent terms: is a body cavity or lining
Child terms with annotated genes: pericardium (240); pericardio-peritoneal component mesothelium (2); peritoneum (53); pericardio-peritoneal canal mesothelium (7); pleura (56); greater sac mesothelium (11); omental bursa mesothelium (6); diaphragm mesothelium (3); parietal mesothelium (15); visceral mesothelium (146)
